Organism: Homo sapiens
Source: miEAA, NPInter precursor

microRNAs (2):
hsa-mir-181c, hsa-mir-181d

microRNA set: CCDC59
